collagen type I trimer
Homo sapiens, Gene Ontology annotations

A collagen trimer containing alpha(I) chains. The most common form of type I collagen is a heterotrimer containing two alpha1(I) chains and one alpha2(I) chain; homotrimers containing three alpha1(I) chains are also found. Type I collagen triple helices associate to form banded fibrils.

Identifier: GO:0005584
Parent terms: is a fibrillar collagen trimer
Aspect: cellular component
Evidence codes: IBA biological aspect of ancestor; IDA direct assay; IEA electronic annotation; IMP mutant phenotype; IPI physical interaction; TAS traceable author statement

Genes annotated directly (2):
- COL1A1 (collagen type I alpha 1 chain): part of, IMP PMID:14976317; IMP PMID:17576241; IDA PMID:19932771; IPI PMID:26848503; 2 more
- COL1A2 (collagen type I alpha 2 chain): part of, IMP PMID:17955022; IDA PMID:18375391; IDA PMID:19932771; IPI PMID:26848503; 3 more
